Relations of Saccharomyces cerevisiae CDC27 in curated interaction databases, through Pathway Commons

CDC27 interacts with APC2 (IntAct/BioGRID) [PMID 9469814, 9469815, 11805826, 12609981, 15060174, 16429126 and 3 more]; BUB3 (IntAct) [PMID 15879521]; CCR4 (BioGRID) [PMID 29158339]; CDC16 (IntAct/BioGRID) [PMID 7925276, 8895471, 9469814, 10318877, 12402045, 12574115 and 14 more]; CDC20 (IntAct/BioGRID) [PMID 15879521, 15916961]; CDC23 (IntAct/BioGRID) [PMID 7925276, 8895471, 9469814, 12609981, 16429126, 16481473 and 4 more]; CDC26 (IntAct/BioGRID) [PMID 8895471, 9348530, 9469814, 12609981, 16554755]; CDH1 (BioGRID) [PMID 15916961, 18500339, 19362536, 20206185]; CKS1 (BioGRID) [PMID 10871279]; IMD3 (IntAct/BioGRID) [PMID 16429126]; MRPS28 (IntAct) [PMID 16429126]; PAB1 (IntAct) [PMID 16429126]; RPS3 (IntAct) [PMID 16429126]; RPS5 (IntAct) [PMID 16429126]; SLX4 (BioGRID) [PMID 17634282]; SRP54 (BioGRID) [PMID 21765803]; SSA2 (IntAct) [PMID 16429126].
CDC27 is in a complex with APC2 (IntAct) [PMID 9695848, 14681455, 15678131, 15797379, 16364911, 16896351]; CDC16 (IntAct) [PMID 9695848, 14681455, 15678131, 15797379, 16364911, 16896351]; CDC20 (IntAct) [PMID 9695848, 14681455, 15678131, 15797379, 16364911, 16896351]; CDC23 (IntAct) [PMID 9695848, 14681455, 15678131, 15797379, 16364911, 16896351]; CDC26 (IntAct) [PMID 9695848, 14681455, 15678131, 15797379, 16364911, 16896351]; CDH1 (IntAct) [PMID 9695848, 14681455, 15678131, 15797379, 16364911, 16896351].